signalingmediated
Homo sapiens, Harmonizome dataset GeneRIF Biological Term Annotations

Set type: biological term
Association: gene-biological term associations from literature-supported statements describing functions of genes
Measurement: association by literature curation

Genes (8):
- ADORA2B (adenosine A2b receptor)
- CFLAR (CASP8 and FADD like apoptosis regulator)
- DDB2 (damage specific DNA binding protein 2)
- EPO (erythropoietin)
- MMP2 (matrix metallopeptidase 2)
- NT5E (5'-nucleotidase ecto)
- SHH (sonic hedgehog signaling molecule)
- USP4 (ubiquitin specific peptidase 4)
